Organism: Caenorhabditis elegans
Source: Gene Ontology annotations
Aspect: molecular function
Evidence codes: IBA biological aspect of ancestor

Genes annotated directly: enables, IBA (6):
- btf-1 (BTAF (TBP-associated factor) homolog)
- csb-1 (DNA repair and recombination protein RAD54-like)
- isw-1 (Chromatin-remodeling complex ATPase chain isw-1)
- pqn-15 (Prion-like-(Q/N-rich)-domain-bearing protein)
- smrd-1 (SWI/SNF-related matrix-associated actin-dependent regulator of chromatin subfamily A containing DEAD/H box 1 homolog)
- swsn-4 (SWI/SNF chromatin remodeling complex core catalytic subunit swsn-4)

GO term: nucleosome array spacer activity
A histone octamer slider activity that spaces nucleosomes along chromosomal DNA. This activity is involved in assembling chromatin in uniform nucleosome arrays to regulate transcription by RNA polymerases I, II, and III, as well as DNA replication, recombination and repair.
Identifier: GO:0140750
Synonyms: nucleosome array spacing activity
Parent terms: is a histone octamer slider activity
